MIA2
Homo sapiens, miEAA, miRTarBase mature

microRNAs (2):
hsa-miR-124-3p, hsa-miR-155-5p
